Organism: Homo sapiens
Source: Enrichr library Rummagene transcription factors
Set type: gene sets mined from supplementary tables of open-access papers
Resource: https://rummagene.com/

Genes (105):
CBX2, TBP, TADA3, IRF4, MITF, TFAP2A, NR3C1, ELK3, MED14, TSG101, PRDM16, LCOR, IKZF3, STAT3, CDKN2C, HMGN1, CXXC1, SNW1, RELB, MYCN, SMARCA4, HDAC6, NFKB1, TSC22D3, TCF4,
TRIM29, CREBBP, CARM1, ESR2, PIAS3, SRF, ELK1, LITAF, MECOM, FOXP3, FOXO4, ING4, STAT1, NFYC, TAF6, RBPJ, PATZ1, PPRC1, GFI1, YEATS4, GPS2, BCL6, FOSB, JUND, HBP1,
KLF4, PGR, JUNB, SIN3B, NFATC2, MNDA, SALL2, STAT6, MEF2A, STAT2, NCOA6, VHL, MNT, ESR1, HDAC5, REL, SP1, PPARGC1A, SPI1, KLF5, HDAC7, ATF4, NCOR2, PYHIN1, FOXO3,
FOXO1, FOXG1, IRF7, SUPT16H, TP53, YES1, RB1, RELA, RARB, ARID1A, CDKN2A, NFE2L2, IRF3, IRF8, TBPL1, MAX, EP300, JUN, ELOA, TCF21, ATF2, EZH2, HDAC11, SOAT1, GTF2B,
SIN3A, IRF1, SMAD7, BRCA1, ZFP36

Gene list: PMC4243378-13059 2014 494 MOESM1 ESM.xlsx-S1 17 CIITA Upstream reg-CIITA Not RFX5 RFX5
Study: PMC4243378
